Organism: Homo sapiens
Source: Alliance of Genome Resources disease annotations
Evidence codes: IAGP association of genotype and phenotype; IEA electronic annotation

Associated genes (1):
- MOCS2: implicated via orthology, IEA based on Mocs2 (Mmu), Mocs2B (Dme), nmrk-1 (Cel) | implicated, IAGP PMID:10053004; IAGP

Disease: molybdenum cofactor deficiency type B
A molybdenum cofactor deficiency that has material basis in homozygous or compound heterozygous mutation in the MOCS2 gene on chromosome 5q11.
Identifier: DOID:0111163
Synonyms: combined deficiency of sulfite oxidase, xanthine dehydrogenase and aldehyde oxidase type B; MOCODB; MOCODB1; MOCOD type B; MOCS2-RELATED CONDITION; MOLYBDENUM COFACTOR DEFICIENCY B1
Parent terms: is a molybdenum cofactor deficiency
